Organism: Homo sapiens
Source: ChEA3 tissue library, colon
Content: genes co-expressed with the factor in samples of this tissue

Co-expressed genes (300):
RP5-1004I9.2, TRAV27, TRAV2, RP11-247C2.1, CHST8, TRAV26-1, TRBV15, AC138517.5, RP11-758H6.1, FDCSP, CCL19, IGKV2D-28, LTA, TRAV38-2DV8, TRBV24OR9-2, AC241585.1, RP11-262H14.5, SH2D1A, EBI3, GZMK, IGHV1-69-2, C1orf162, TRAV29DV5, OR1R1, P2RY10,
SPIB, TMSB4XP4, NFKBID, POU2AF1, CD74, ABCC10, ECD, ZNF226, UBASH3A, C19orf53, EAF2, KRTAP4-5, ABHD8, TRAV9-2, IGFLR1, CYTIP, VPREB3, MAGEH1, SLC38A6, APBA3, TRAV17, ZNF606, CCDC159, UBE2E2, KMO,
CXCL14, RP11-652G5.1, KLHDC7B, DNAJC15, TAPBP, FXYD5, RNASE6, OXNAD1, C14orf119, OST4, EMC4, RP11-244H3.4, RP11-849H4.2, SNURF, TNF, IGKV1-39, BATF, RAB28P3, NAA16, FCAMR, RETREG3, ABCC11, TICAM2, RSBN1L, FOXP3,
NSRP1, BBS1, PIAS1, RP11-20I23.3, TPP1, NDUFA7, DR1, CH507-9B2.1, COPS5, SLC29A3, CD200, RNPC3, ARID4B, CTHRC1P1, C12orf43, TMED5, ZNHIT6, GALT, SH3BGRL3, TAMM41, RP11-497H16.7, POMK, C19orf67, CARINH, DFFB,
RPS27L, TRBV5-1, ZNF346, TMEM134, PIN1, TTLL4, RPTOR, ANKMY1, TBC1D31, DND1P1, DDX20, DDX12P, SSBP2, SALL1P1, TRAF1, CCDC141, CYTH1, ZNF576, OLFML3, COPE, LRRC24, FARS2, SPRYD4, BANK1, DTNBP1,
COPS7B, ZNF691, NRF1, GGT5, RP11-77K12.1, ZNF706, ATXN1, IGKV4-1, TNFRSF13B, TSLIG1, HMHB1, TPST2, NOL7, QRSL1P2, FASLG, RNF144B, GTF2E1, MAP1LC3A, AD000671.6, SLC25A53, ETV7, LINS1, TENT2, PLPBP, AC011513.3,
ASCC1, AUP1, SPRTN, ANKRD44, CAAP1, ATAT1, FSAF1, RP11-196G11.1, FKBP2, ZNF71, RBX1, TCHP, MPV17, TRBV6-5, WDFY2, RP5-874C20.8, UBE2L5, CCL23, ORC3, TMEM69, GPR34, IFI35, TIMD4, AC104532.2, CTB-133G6.1,
CTLA4, KXD1, NDUFC2-KCTD14, CLEC1A, BRK1, CXCL16, PDSS2, PML, CH25H, RBP5, STAM2, COMMD7, CMTM7, CDPF1, LMF1, ADGRF3, TRBV7-2, IGLV2-11, SYNJ2BP-COX16, H2BC7, NELFE, PTPN7, HACE1, PARP3, MIF4GD,
MSL2, STX5, CDK2AP2, RP4-613B23.5, AC241377.1, BLOC1S4, GOLGA7, TTC33, ZFP64, IFT20, F8A3, INTS4, NPHP3-ACAD11, CHMP6, OTUB1, PFN1, TRABD, IGLV7-43, LORICRIN, BOLA3, RNF122, IGHV1-24, PPIL6, FOLR2, RP11-80H5.5,
ZSWIM1, IGHV4-34, BORCS8-MEF2B, DTHD1, IFIH1, SIRPG, EXOSC3, ZNF396, DAD1, MED22, BIN3, MRPL43, COG1, TMEM230, MRFAP1L1, PIP4K2C, POLR2I, POU2F1, WDR91, TRAV8-6, MFSD8, ATF1, TRIP4, PLPP6, PKN2,
ST3GAL6, RNF146, ZNF507, ETFRF1, ZNF767P, MS4A4A, FAM110A, ZNF687, PEX14, CDKAL1, TMEM138, HAUS7, CINP, METTL2A, TIGAR, ALDH2, TRBV6-3, MARCHF3, WASH3P, PEX16, SPIDR, SLC35A4, PSMD10, BFAR, CTC-487M23.8,
ZDHHC24, SIDT1, MRPL9P1, ABHD13, CARD16, IAH1, STOML1, CXCR3, SPA17, RP11-91K8.4, PRMT2, C1orf52, SLC35E2A, YIPF5, RNF5, IGHV3-66, PEDS1, SQOR, CTD-2370N5.3, CCL15-CCL14, IGHV4-31, LAMTOR1, FXYD1, DCAKD, SLC75A1

Transcription factor: ZNF804B (zinc finger protein 804B)
